Organism: Homo sapiens
Source: Harmonizome dataset TISSUES Text-mining Tissue Protein Expression Evidence Scores
Set type: tissue
Association: protein-tissue associations from automated text-mining of biomedical literature
Measurement: association by text-mining

Genes (1645):
SERPINH1, FGF2, VEGFA, MMP9, AFP, MMP2, PGF, RHD, IL1B, PTGS2, PAPPA, CSH2, RHCE, CSH1, FN1, KDR, COL18A1, HPGD, IL6, ANG, TIMP1, TNF, FLT1, HLA-G, IFNA1,
PLG, PLAU, PTGS1, CXCL8, OXTR, NANOG, AKT1, FGF1, MMP1, SRY, CYP21A2, FMR1, IGFBP1, COL7A1, TIMP2, ALPL, HBA1, HBA2, ALPG, ALPP, PLA2G1B, CD44, MMP8, RNH1, PTER,
RNASEH2A, IFNA2, CD34, ADM, CRH, LGALS1, PLA2G4A, AQP8, SOX2, ST14, UCN, LAMB3, THBS1, MMP3, F2R, MOCS1, HSD11B1, ANGPT2, TGFB1, HIF1A, ARSA, IL1A, DHCR7, SGSH, PSG9,
HEXA, ANGPT1, SEBOX, PTHLH, F8, CDH5, GNPAT, HLA-A, AGO2, HEXB, ALB, REN, BMP4, THY1, PRL, PGR, SNRPN, HTRA4, NOS3, FAH, PTGES, CASP3, TSPAN13, G6PC1, SERP2,
ZFY, CRHBP, PTGES3, AMELY, ENDOU, ANXA5, GALT, AQP9, CTBS, CDX4, FGFR1, VEGFC, FGFR2, DMD, UFD1, HIRA, AQP3, AMELX, NAMPT, FST, GLB1, FLT4, SLC17A5, EDN1, IGF2,
SMAD9, TIE1, CRHR2, TSPO, ITGAV, MGAM, GUSB, LAMB2, AQP1, NR3C1, RLN2, ERICH1, KAT5, HBB, TIMP4, CLIC3, TP53, TFRC, HLA-C, GAPDH, KRT7, SMAD5, IDUA, VCAM1, GCM1,
TLR4, PRKD2, MMP14, STAT3, VWF, GAA, ANXA2, MAPK3, NES, ARSH, IGF1, PAEP, IL10, HSD3B1, LNPEP, AKR1C3, MX1, RHOV, AGT, ALKBH3, IFNB1, POMC, ANXA1, ALKBH8, LAIR2,
DCN, FGF4, IDS, IFNGR1, ICAM1, SOD2, ACADVL, TF, HBD, BMP2, TIMP3, PTGFR, CRP, HLA-E, FRA10AC1, PMM2, INS, PCNA, ASS1, EGFR, CCL2, ZFX, IL1RN, RPS4Y1, KRTAP9-3,
LIPK, SERPINB2, MMUT, BMP10, MMP7, LAMC2, HLCS, KCMF1, KNG1, MTOR, F9, NEFM, MCAM, STS, LRRN1, HOXD3, ACTB, SLPI, COL17A1, ESR1, HSD11B2, GBE1, ELANE, COL4A3, ANXA3,
CRHR1, ACTG1, DPH5, HBZ, TBX4, CASP8, COL4A5, SERPINB1, YJU2B, WDR20, GCDH, G6PD, ACP3, NPTX2, TGFB2, SDF4, TNFRSF1A, OTC, TERT, ITGA6, EPAS1, ESAM, ALDH5A1, HBG2, LEP,
ATR, ASPA, CSTA, HLA-B, ABCG2, INSL4, MNX1, VPS26C, SERPINE1, CNTN4, BAX, APPL1, CENPE, KRT18, PPP2R3B, CCN1, SLCO2A1, IDO1, FASLG, SULT1E1, PTN, FZD9, ITGB3, TPP1, GNAS,
EPS8L2, CTSC, CAT, HBE1, BMP8B, JUN, F3, CSTL1, ABCD1, FTL, CTSB, SERPINC1, FGR, RB1, NID1, PDGFRB, GALC, FTH1, PAH, PWP1, LIMS1, KIN, ASMTL, GPR132, TWF1,
CD9, HPRT1, OXT, PROX1, ENPP2, MESP1, CRBN, ATP11C, NLRP7, CDH1, AVP, HAND1, PPP1R16B, PARP1, DNAH8, GPX7, CTSL, ERVFRD-1, PKD1P6, LAMA2, ASL, ERCC8, DEFA1B, CALCRL, TNFSF15,
GATA4, PAXIP1, GNG11, GBA1, DECR1, TYMP, TLR2, CDC14B, ARHGAP25, B2M, USP17L2, CPS1, FUT4, COL2A1, SERPINA6, ABCA12, DEFA1, RAMP2, KITLG, PF4, CP, IFNGR2, CD68, GJA1, COL1A1,
ETFDH, ALDH3A2, BAG3, CCL8, CDIPT, SDC2, KLHL2, PHLDA2, LOX, CSF2, EVA1A, DNTT, NAGLU, FPR1, CENPC, SRC, PC, BMP1, PROKR1, ACTG2, GNRH2, PLAT, CXCL12, SUOX, LRCH4,
HBEGF, PPT1, IL4, CREB1, MAST4, MIF, AQP11, MED13L, IL18, SMN2, CYP19A1, D2HGDH, TJP1, MYOF, SLC25A20, SLC2A1, EPO, DEFB104B, COMT, MET, LAP3, PRDM6, URI1, SPINT1, DNAJB4,
SNTG2, PPARG, S100G, ETV7, SLC25A13, MRPL19, CD59, KCNU1, IL2, GFM1, HSPA4, PTH, PLAC1, AHNAK, IL3, HYI, PTGDS, NT5E, ESX1, TCF4, CYB5R3, IGFBP2, USP29, EVC, TSPY3,
TSPY10, SELE, MBTPS1, COL16A1, PDGFRA, ITGB1, RBSN, IL2RG, HRAS, CTSS, MARS2, SEMA5A, CENPS, NGF, VEGFB, CCN2, IFNA7, SHH, DNMT1, UCN3, IL32, CRIPTO, CD4, ISL1, HADHA,
RUNX1, GDF2, CFB, NAIP, MDK, CAV1, FOS, ITGA4, HEXD, ACKR5, AGA, BSG, CYP4Z1, PRKD1, ETS1, HOXB7, CLN5, NAGS, CHRFAM7A, FBN1, H2AX, PTPRN2, IFNAR2, DMAP1, TNC,
PLEC, CD79A, LGALS13, MAP3K8, MMP15, CDK4, HSPA2, ENPEP, PIBF1, CCL13, IFNA6, PLA2G2A, ACVR2A, CECR2, CSF1R, FSD1, GJB2, TNFSF10, PTPN3, IFNG, PCLAF, NID2, EMILIN1, SH3BP5, TEAD2,
THAP11, CXCL10, EPOR, NPC2, ERV3-1, FGF5, EGFL7, PKD1, COL19A1, PTGER4, NCAM1, S100A8, PKNOX1, LTA, MTBP, HPSE, KLK11, LIG3, CFTR, TMEFF1, MARCHF8, STAT1, POU5F1, ADAM12, CCND1,
HOXB3, ADA, P4HA1, SPR, TRO, EDN3, SPP1, EFNA1, MED15, HSD17B1P1, ADAMTSL3, SAMSN1, S100A12, EDNRA, F2, TOP1, CPOX, VASH1, APOB, CCL23, SDC1, BGN, C8G, IRX3, GPX4,
RET, LDB2, CEBPB, SST, CTBP1, APEX2, CASP2, CHI3L2, NOG, BRS3, ERLIN2, IFNL1, MME, GPX1, SC5D, KRT3, SLC37A4, LTF, PRAMEF20, LIMS3, TGFB3, CDX2, AR, MMP26, GPC2,
PIGF, HOXA10, CYBB, CCL3, COL1A2, MYL1, ECM1, CLSTN1, UCA1, FFAR2, FGFR3, ERVW-1, TFAP2A, HSD17B1, CGA, STARD7, MTA3, ETS2, GH2, PAPPA2, MFSD2A, DSCR4, NR5A1, PSMD8, SLC1A5,
SLC23A2, GJA5, RXRA, FCGRT, SLC38A1, GCH1, PLIN2, SLC38A2, DUT, MAFG, GH1, REV3L, MRPS7, TFPI2, CSHL1, FOLR3, PSG3, TEAD3, NFE2L3, CYP1A1, FDX1, CNN3, CDC123, TAF7, CCN3,
DLX4, PSG8, PPP1R13B, KLF4, EBF4, JAK2, TRERF1, RTCB, COL21A1, NFIA, HMGB3, DSP, EIF3K, TMED2, ZNHIT2, CREB3L1, PPME1, GATAD1, CHKB, SLC16A2, CDK10, LEPR, CIITA, NR2F6, DAZL,
TLR6, DNASE1, SLC6A4, SERPINA3, SMAD3, LVRN, PSG5, CCNF, GNRHR, RRM2, SLC22A9, PTPA, CXADR, EIF3H, NCR3, SLC22A11, FBXW8, FOLR2, SP1, OCM2, PDLIM5, OCM, LHCGR, GATA2, ISCU,
RAB15, SOX17, CD38, CHPT1, SLC25A5, HERC1, GCOM1, B3GALT5, UBA2, EZR, SULT2A1, ATP7A, PCYT1B, HERPUD1, KIF7, STAR, CPM, STOX1, OR1J2, RPL29, CXCR5, CASP4, HLA-F, HCG4P11, BOK,
NTF3, SULT2B1, FLT3, CASP14, LIFR, RHOB, HMOX1, PDGFB, ERAP1, SLC52A1, GATA3, TTR, HSD17B6, POR, OPHN1, DPP4, ASCL2, CGB3, UBP1, MED13, IFNA10, CREM, MTF2, SLC2A9, RABIF,
TKFC, TUBB4B, IFNA4, SLC46A1, RBBP4, MGAT4A, SMARCA1, ASCL3, CUL7, IFNL3, CRIP2, TCL1A, MLLT6, ABCB1, SF1, IFNA8, RAPGEF3, KCNJ15, MMP24, CTCF, PCTP, NHLH1, DYSF, NFIB, ST3GAL2,
FOLR1, GDF15, NCR2, HSD17B2, CDK5R1, IFNL2, IL1RAP, RASGEF1B, SLC29A3, PGAM1, CEPT1, GAB1, CGB7, PDCL2, CGB5, IFI44, DEPTOR, EIF2AK1, SLC19A1, CD3G, BDNF, SYDE1, RXRB, MTNR1A, IK,
PTTG1, SMPD1, CHURC1, CGB8, IFNAR1, BCL6, SULT1C2, ACSL6, DLX3, MAP1LC3B, MMAA, DBT, HDAC2, FLNB, PMCH, PLA2G6, FLOT1, ITGA11, MAFF, NR2C2, DEFB103A, THRB, KPNA1, RPN1, POLR1D,
NFIX, FGF6, LGALS14, HOXB8, UNC5A, IL33R, MTNR1B, TNFRSF9, IRF1, SFTPC, LYL1, LY9, SMR3A, TLR10, IFNE, SOX15, SOS1, KEL, DUSP9, PLIN1, GKN1, M6PR, IL7, BACH2, UCHL3,
GNRH1, AHR, CD40, IL16, TCL1B, IGFBP6, TAP1, SLC13A4, CD70, LOC102724852, ONECUT3, XDH, DEFB103B, LBP, CREBBP, TFAP4, SPATA7, AOX1, LYPD1, GDF9, NR2F2, THRSP, CYP51A1, VASH2, DENND2B,
HDAC9, ACP2, HSD3B2, CPT2, LTBR, ATF1, MUC1, IGSF5, SMAD2, PFKFB3, ACHE, RARA, GLIS2, DNPEP, TREM1, ADH6, PDZK1, ABCC2, LGALS7, CARM1, MGAT4B, COX10, TXNRD2, CNTN1, SLC29A1,
TGFBR2, LPIN3, ST6GALNAC2, MMP28, TGIF1, GTF2B, HSP90AB1, PLA2G10, TREH, CSF1, NOMO1, TGM1, SOCS3, NHERF4, EIF3M, BCL2, PRSS8, SLC3A2, STYK1, ADAMTS12, MPIG6B, SHKBP1, OTP, SYCP3, MANBA,
STAT5A, EIF2AK4, PSIP1, CASP9, HMGCL, SYK, ZIC2, PEG3, THRA, SARNP, SLC51A, CD27, RBM14, TADA1, SLC29A2, HEPH, NOL9, WNT7B, DIO1, MMD, SNAI1, ETV1, BECN1, TNFRSF14, GPANK1,
UNC5B, PEX1, PTPRC, TBX5, IGFBP3, KHDRBS1, FOXF2, MCM7, LGALS4, SLCO2B1, NF1, CLN6, GJB3, CEBPE, TGFBR1, PLIN3, ABCB4, MCM2, AICDA, UROS, SCARB1, FBXW2, FCER1G, GGT1, IVL,
GJB5, DHFR, GLS2, DENR, LYPLA1, PTGER1, OR10R2, S100A7, EIF2AK2, TEF, FGF7, SLC11A2, KRT14, KNL1, DNMT3A, CD36, PALLD, GATA6, ITLN1, ST6GALNAC1, PCYT1A, AGXT, EFNA4, SMN1, MMP23B,
OCRL, SLC35B2, RASA1, DNMT3B, FOXF1, CCL14, ATP2B1, SFTPD, ARAP2, SLC19A3, XPA, GCFC2, ACSL5, MAGEE1, CCNB1, PFDN1, AANAT, WLS, FANCB, ITGA5, HTRA1, RBP4, KANK1, WASH7P, ESCO2,
ANXA6, ATP8B1, ADA2, INPP5E, NDUFV2, WASHC1, CCR1, CPSF4, EIF4EBP1, SRGAP2, DYNC1I2, WASH6P, PKIA, TTPA, TFPI, SLC7A8, PTH1R, LCT, OSM, MMP17, CRYBA1, F8A1, F8A2, HES2, IGFBP7,
SIX3, STRBP, CENPV, RASSF1, KLF6, PARK7, CRCP, MUC15, STOX2, ZFYVE1, PCCB, EIF6, SRSF5, SPON2, MIRLET7D, SRPX2, KLF7, NCOA6, RNASE7, CALR, DSCAM, PTPRE, ZNF35, EPM2A, GSX1,
PGLYRP1, PROK1, NDP, BRMS1, IFNA21, TLR1, CBR1, BRMS1L, KRT9, GPC3, NFIC, SLC5A6, TBX1, TRIM45, PASK, BCHE, TECTB, TROAP, SLC25A6, ADAM19, CDKN1C, MX2, CLMP, IGF1R, ESRRA,
MYT1L, SPRY2, FYB1, PLA2G2D, PCDH7, CHFR, KRT17, SLC28A2, IL33, PZP, FBLIM1, MKS1, ADAM8, PMP22, PTK2, IFIT1, PPM1A, SLC16A1, RSL1D1, HAS1, LRRC38, BYSL, TRIM22, SRGAP3, MYH8,
CELF4, IFI30, FBLN5, NCOA3, HOXA11, KRT6B, MDM2, SLC5A5, FOXO4, HSD17B4, PAK4, SEMA4B, ESRRB, GPR83, BCOR, SP100, TNNI2, HOXD13, ABCD2, NFKB1, PTGDR2, TCN1, GNB1L, ID2, MESP2,
ALPI, MMP16, FCMR, TMSB4XP8, FCGR1A, SLC2A6, SDC4, CLN3, MTHFR, S100B, TMPRSS13, MIR145, RSPO3, PXDN, PTOV1, SERPINA5, LDLR, TTN, IL24, KLRC1, MESD, NDRG1, ACTA2, SIX6, SLC7A1,
KLRD1, MTR, QDPR, HLX, CRYBB1, CHIT1, ADAMTS20, OR4F29, PITX3, LPIN1, ANKH, POU2F3, TNNT3, KLF1, SGCB, NPPA, TP63, MMP25, CDH11, MYH3, CAMP, DPH1, PHYH, EML3, MAP2K2,
APRT, TCF12, ACVR1B, SIVA1, KRT2, RAG1, KLKB1, SPRY1, TUBGCP4, CST3, CSF2RA, CNTF, SLC7A7, DLL3, SLC7A5, C4A, SLC40A1, CD200, ZFP42, MOCS2, NHSL3, IGHV4-39, AIRE, CD55, PNP,
ADCY2, HMX1, IL7R, UMOD, CAMK2B, SLC7A6, RAD50, SPAG5, WRAP73, SLC26A4, GNAI2, SLC27A1, PPP2CA, SFTPB, NPHS1, ECE1, MEIS2, PROM1, CA2, GRK2, AMBP, BCKDHB, COL6A3, MIR93, RAG2,
PHGDH, SPAG7, VDR, TCN2, AKT3, SERPINA2, RALB, AKAP12, DLL1, DDC, AGPAT2, FOXRED1, PEPD, CLDN4, MGAT5, KRT10, ZFP36L1, ANPEP, GANAB, PTGER2, IRX6, ADAMTS9, PGRMC2, NCF1C, HSF4,
KRT6A, KLK13, CLCN7, ZNF264, DNAJB6, ROBO4, RENBP, AGRN, LYZ, HOXB9, DFFB, ADAMTS2, PTGER3, ITGA7, GRN, CFD, SPTB, SLC22A5, DYRK1A, MIXL1, PROS2P, INHBA, ARSL, SLC31A1, STOM,
TPI1, GHRHR, SSR3, SHD, FZD10, NR0B1, SLC25A18, LMAN1, NOTCH2NLA, ICAM5, NMBR, NOTCH2, EGR1, TJP3, NCF1, USH1C, OLR1, FZD5, MIRLET7B, SLC30A5, MUL1, ENO2, CBLIF, TAGLN2, F10,
CCND3, KLK3, LDB1, EFEMP1, PTPRB, ABCC5, GK, GRAMD1B, BCL9L, HOXA13, SLC2A12, AZGP1, MRC1, NR1H2, GAS1, ZNF185, HES4, MAPK14, MMP19, PAX1, STK39, ITGA1, ETV2, SFTPA1, FBN2,
SERPINA1, NEBL, KIFBP, CST6, HDAC1, SAMD11, CCL15, ABCA3, STIL, DUSP5, GFAP, EFNA2, POU5F1B, KLK8, LAMA5, BMP5, BCL9, YBX1, PCOLCE2, DOCK8, LXN, OGN, TBX2, YAP1, NBL1,
CASC3, BACE1, ATL1, EQTN, P2RY6, LRP5, FZD4, CELF1, GANC, KIF1A, CD163, MMP20, AKR1B1, SLC39A4, GDA, RNASE1, CFP, SMTN, PROKR2, CXCL6, COL11A2, CYB5A, SHOX, KMT2B, SMAD6,
GPD1L, EGFL6, AFDN, MAF, LGALS3BP, NSD2, ZFYVE9, LMNB2, RXFP1, FGD1, KLK2, CALD1, FBLN1, TPPP, SPHK2, ARSD, GGT2P, OCA2, RNASET2, EOMES, MXD3, FOXP2, HNRNPA2B1, LTB, KCNJ12,
SI, DYNLRB1, LSR, SERTAD1, PPP6C, APOA1, UPK2, KRT4, AGER, TRADD, PPP5C, S1PR3, TMPRSS15, PPP3CC, CTNND2, SLC7A11, CALB1, PPP2CB, STIM2, ADH5, GRIN2D, GUK1, COL11A2P1, PRDM1, FARSA,
FRMD6, PTEN, ADAMTS8, SHBG, AKR1C1, SYNRG, DHX9, RAX2, PPEF1, AKAP13, LAMA1, HPR, XYLT2, JUNB, KIR2DL2, SRD5A1, ACAT1, KRT16, HGFAC, IFT52, OPA1, NDUFS2, PPP1CB, PARVB, MALL,
ZFPL1, CENPB, KIAA0586, COL11A1, PPARA, OPTC, KDM1A, KRT24, PPP3CB, PPP1R13L, NSG2, CCL1, SLAMF8, FOXO1, LHX1, BGLAP, ITPR1, DGAT1, MMP10, OXCT1, S1PR2, AAMP, CCL4, PF4V1, PRDX5,
KRT38, CUBN, PIK3CG, PPP1CC, PRODH, SCARB2, USP7, S100A9, DTNA, CRB3, LAMTOR5, NT5C1A, MUC13, PLAUR, TNNT2, WNT2, VEGFD, STAC, PPP3CA, HAL, SMARCD3, SLC15A4, KCNJ8, HPS1, ACSL4,
MAS1, EDN2, SND1, HP, SLC25A17, IFNA13, SLC19A2, ADAMTS14, MBL2, SCP2, YARS1, CCL18, CPA1, CTSA, ATP5PO, LST1, IFT122, COLEC10, MLANA, MAN1A1, TRIM71, PKNOX2, PKD2, HOXB6, HRG,
S100A6, IFNA17, CPB2, BNIP3, MYH9, SLC38A4, ESD, SLC22A3, MYCN, GAMT, NDUFS3, SERP1, EIF2S1, HDLBP, PML, NRP2, PPP4C, PLS3, SRPRB, GNS, RPS6, CD274, SCNN1A, TRAPPC2, CA4,
TAF8, INSL3, SIRT2, PPP1CA, MEPE, CCL4L2, TAB1, CEBPZ, FOXO3, CLMN, SHMT1, SALL4, H2BC26, H2BC18, H2BC9, MVK, H2BC5, CCL4L1, DACT2, VLDLR, LIPA, LRP6, XYLT1, CA10, H2BC1,
SERPIND1, LYPD3, IL12RB2, STAB2, DLK1, CADM1, BTC, EPHB4, NHERF1, MB, FZD1, PCBP1, HOXC10, SMAD4, SLC39A8, SENP1, LMO2, BMP7, CMA1, SCEL, NPAT, KLF2, SSH1, SLC39A14, CAPRIN2,
TJP2, H2BC7, H2BC4, BDKRB2, GRPR, BNIP1, TTC39A, SRI, POLI, KLK6, NIPBL, COL12A1, RDH11, SIRT1, ACE, RUNX2, FUT7, STC1, KCNH5, SERPINA4, JAG2, CCR3, CYP17A1, IRS1, MTCH2,
ACD, IRAK2, DEFB4A, CCNG2, CYCS, SLC15A3, SERPING1, MAPK11, ACVR1C, HOXC6, PRSS3, CLDN3, ZP3, OR10K1, TMEM245, DNAJC16, FGF3, ADIPOR2, CNP, FURIN

Gene list: fetal membrane
Any membrane that functions for the protection or nourishment of respiration or excretion of a developing fetus. (BRENDA Tissue and Enzyme Source Ontology, BTO_0000473)
